microRNA set: inosine biosynthetic process (GO:0046103)
Species: Homo sapiens
Database: miEAA, GO Annotations indirect mature

microRNAs (47):
hsa-miR-3190-5p hsa-miR-3606-5p hsa-miR-6086 hsa-miR-6089 hsa-miR-30c-2-3p hsa-miR-6516-5p hsa-miR-6513-5p hsa-miR-1251-3p hsa-miR-548s hsa-miR-6883-5p hsa-miR-98-5p hsa-miR-3926 hsa-miR-6785-5p hsa-miR-4537 hsa-miR-30b-3p hsa-miR-6849-3p hsa-miR-455-3p hsa-miR-6779-5p hsa-miR-140-5p hsa-miR-484 hsa-miR-7703 hsa-miR-3675-3p hsa-miR-3122 hsa-miR-3622a-5p hsa-miR-7106-5p
hsa-miR-30c-1-3p hsa-miR-4793-3p hsa-miR-6799-5p hsa-miR-3689a-3p hsa-miR-377-5p hsa-miR-520f-3p hsa-miR-3913-5p hsa-miR-6780a-5p hsa-miR-4728-5p hsa-miR-149-3p hsa-miR-302c-3p hsa-miR-3689b-3p hsa-miR-1825 hsa-miR-450a-1-3p hsa-miR-3689c hsa-miR-4786-5p hsa-miR-6771-3p hsa-miR-1273h-5p hsa-miR-6499-3p hsa-miR-4684-5p hsa-miR-887-5p hsa-miR-6788-5p
